Nicotiana tabacum: curated Gene Ontology annotations
Source: UniProt-GOA
Evidence codes: EXP inferred from experiment; IDA direct assay; IEP expression pattern; IGI genetic interaction; IMP mutant phenotype; IPI physical interaction; ISS sequence or structural similarity; NAS non-traceable author statement; RCA reviewed computational analysis; TAS traceable author statement

MAPK cascade (biological process, GO:0000165)
- MEK2 (mitogen-activated protein kinase kinase): involved in, IDA PMID:25888589

aerobic respiration (biological process, GO:0009060)
- P49729 (Cytochrome b-c1 complex subunit Rieske-1, mitochondrial): involved in, IGI with UniProtKB:P08067 PMID:1961737

alkaloid biosynthetic process (biological process, GO:0009821)
- BBLB (Berberine bridge enzyme-like B): acts upstream of or within, IMP PMID:21343426
- BBLA (Berberine bridge enzyme-like A): acts upstream of or within, IMP PMID:21343426
- BBLC (Berberine bridge enzyme-like C-1): acts upstream of or within, IMP PMID:21343426

cell plate assembly (biological process, GO:0000919)
- NACK1 (Kinesin-like protein NACK1): involved in, IGI PMID:11955449
- NACK2 (Kinesin-like protein NACK2): involved in, IGI PMID:11955449
- NPK1 (Mitogen-activated protein kinase kinase kinase NPK1): involved in, IGI PMID:11955449

cellular response to auxin stimulus (biological process, GO:0071365)
- TROLC (Cytokinin-beta-glucosidase): involved in, IEP PMID:7500950

cellular response to cytokinin stimulus (biological process, GO:0071368)
- TROLC: involved in, IEP PMID:7500950

chlorophyll biosynthetic process (biological process, GO:0015995)
- CHLP (Geranylgeranyl diphosphate reductase, chloroplastic): involved in, IMP PMID:10398704

cis-abienol biosynthetic process (biological process, GO:1902246)
- ABS (Cis-abienol synthase, chloroplastic): involved in, IDA PMID:22672125

copal-8-ol diphosphate(3-) biosynthetic process (biological process, GO:1902243)
- CPS2 (Copal-8-ol diphosphate hydratase, chloroplastic): involved in, IDA PMID:22672125

copal-8-ol diphosphate(3-) catabolic process (biological process, GO:1902242)
- ABS: involved in, IDA PMID:22672125

defense response (biological process, GO:0006952)
- Q93WP7 (Hydroxyproline-rich systemin B): involved in, IDA PMID:11459063
- Q93WP8 (Hydroxyproline-rich systemin A): involved in, IDA PMID:11459063

defense response to virus (biological process, GO:0051607)
- eIF4E (Eukaryotic translation initiation factor 4E-1): involved in, ISS

ferredoxin metabolic process (biological process, GO:0006124)
- P83526 (Ferredoxin): involved in, TAS PMID:9989672

geranylgeranyl diphosphate catabolic process (biological process, GO:1902247)
- CPS2: involved in, IDA PMID:22672125

geranylgeranyl diphosphate metabolic process (biological process, GO:0033385)
- CHLP: involved in, IMP PMID:10398704

glycerol transmembrane transport (biological process, GO:0015793)
- TIPa (RT-TIP): involved in, TAS PMID:11244102

lignan biosynthetic process (biological process, GO:0009807)
- TP7 (Phenylcoumaran benzylic ether reductase TP7): involved in, IDA PMID:12369619

negative regulation of DNA-templated transcription (biological process, GO:0045892)
- SIR1 (Sulfite reductase 1 [ferredoxin], chloroplastic): involved in, ISS

negative regulation of cell division (biological process, GO:0051782)
- SCI1B (Style cell-cycle inhibitor 1-B): involved in, IMP PMID:21388377
- SCI1A (Style cell-cycle inhibitor 1-A): involved in, IMP PMID:21388377

negative regulation of protein transport (biological process, GO:0051224)
- MBP2C (Protein MICROTUBULE BINDING PROTEIN 2C): involved in, IDA PMID:17965274

nicotine biosynthetic process (biological process, GO:0042179)
- ODC1A (Ornithine decarboxylase 1A, chloroplastic): acts upstream of or within, IMP PMID:27126795
- BBLB: acts upstream of or within, IMP PMID:21343426
- BBLA: acts upstream of or within, IMP PMID:21343426
- BBLC: acts upstream of or within, IMP PMID:21343426
- MPO1 (N-methylputrescine oxidase 1, peroxisomal): involved in, IMP PMID:17283012

phenylpropanoid metabolic process (biological process, GO:0009698)
- 4CL2 (4-coumarate--CoA ligase 2): involved in, IDA PMID:8819324; involved in, IDA PMID:26412334

photosystem I assembly (biological process, GO:0048564)
- ycf3 (Photosystem I assembly protein Ycf3): involved in, IMP PMID:9314531
- E5KCJ8 (Ycf3-interacting protein 1, chloroplastic): involved in, IMP PMID:20807881

phytyl diphosphate biosynthetic process (biological process, GO:0033521)
- CHLP: involved in, IMP PMID:10398704

plasmodesmata-mediated intercellular transport (biological process, GO:0010497)
- MBP2C: involved in, IDA PMID:12913144; involved in, IDA PMID:17965274

polyamine biosynthetic process (biological process, GO:0006596)
- ODC1A: acts upstream of or within, IMP PMID:27126795

positive regulation of DNA-templated transcription (biological process, GO:0045893)
- TGA10 (bZIP transcription factor TGA10): involved in, IDA PMID:12777042

positive regulation of defense response to virus by host (biological process, GO:0002230)
- MBP2C: involved in, ISS

positive regulation of gene expression (biological process, GO:0010628)
- P93386 (Nicotiana tabacum ORF): involved in, TAS PMID:10862763

positive regulation of plant-type hypersensitive response (biological process, GO:0034052)
- P93386: involved in, TAS PMID:10862763

quinate catabolic process (biological process, GO:0019631)
- hqt (Hydroxycinnamoyl CoA quinate transferase): involved in, IDA PMID:15107863

regulation of DNA-templated transcription (biological process, GO:0006355)
- FHA1 (Transcriptional activator FHA1): involved in, IDA PMID:23192389

regulation of auxin mediated signaling pathway (biological process, GO:0010928)
- SCI1B: involved in, IMP PMID:22301969
- SCI1A: involved in, IMP PMID:22301969

regulation of cytoskeleton organization (biological process, GO:0051493)
- MBP2C: involved in, ISS

regulation of signaling receptor activity (biological process, GO:0010469)
- RALF (Rapid alkalinization factor): involved in, IDA PMID:11675511

response to auxin (biological process, GO:0009733)
- TGA10: involved in, IMP PMID:12777042
- PMT1 (Putrescine N-methyltransferase 1): involved in, IDA PMID:8038607
- MPO1: involved in, IEP PMID:17174363
- A622 (Isoflavone reductase homolog A622): involved in, IDA PMID:8038607

response to heat (biological process, GO:0009408)
- P49729: involved in, IGI with UniProtKB:P08067 PMID:1961737

response to jasmonic acid (biological process, GO:0009753)
- TGA10: involved in, IMP PMID:12777042
- PMT1: involved in, IEP PMID:9869416; involved in, IEP PMID:10965939; involved in, IEP PMID:15604714
- PMT2 (Putrescine N-methyltransferase 2): involved in, IEP PMID:9869416; involved in, IEP PMID:15604714
- ODC1B (Ornithine decarboxylase 1B, chloroplastic): involved in, IEP PMID:9869416
- BBLB: involved in, IEP PMID:12826618; involved in, IEP PMID:21343426
- PMT3 (Putrescine N-methyltransferase 3): involved in, IEP PMID:9869416; involved in, IEP PMID:15604714
- BBLA: involved in, IEP PMID:21343426; involved in, IMP PMID:21343426
- BBLD (Berberine bridge enzyme-like D-1): involved in, IEP PMID:21343426
- 4CL2: involved in, IEP PMID:8819324
- BBLC: involved in, IEP PMID:21343426
- QPT2a (Quinolinate phosphoribosyltransferase [decarboxylating] 2a, mitochondrial): involved in, IEP PMID:22525250
- DAO1 (Diamine oxidase [copper-containing] 1, peroxisomal): NOT involved in, IEP PMID:24287136
- QPT2b (Quinolinate phosphoribosyltransferase [decarboxylating] 2b, mitochondrial): involved in, IEP PMID:22525250
- PMT4 (Putrescine N-methyltransferase 4): involved in, IEP PMID:9869416; involved in, IEP PMID:15604714
- MPO1: involved in, IEP PMID:24287136; involved in, IEP PMID:17283012; involved in, IEP PMID:17174363

response to light stimulus (biological process, GO:0009416)
- RggA (RGG repeats nuclear RNA binding protein A): involved in, IEP PMID:11905967

response to salicylic acid (biological process, GO:0009751)
- TGA10: involved in, IMP PMID:12777042

response to toxic substance (biological process, GO:0009636)
- mat1 (Phenolic glucoside malonyltransferase 1): involved in, IDA PMID:15860007

response to wounding (biological process, GO:0009611)
- ODC1A: involved in, IMP PMID:27126795
- 4CL2: involved in, IEP PMID:8819324
- QPT2a: involved in, IEP PMID:22525250
- QPT2b: involved in, IEP PMID:22525250

secondary metabolite biosynthetic process (biological process, GO:0044550)
- A622L (Isoflavone reductase homolog A622-like): involved in, IMP PMID:19002761
- A622: involved in, IMP PMID:19002761

sesquiterpene biosynthetic process (biological process, GO:0051762)
- EAS3 (5-epi-aristolochene synthase): involved in, IDA PMID:16375847; involved in, IDA

shikimate catabolic process (biological process, GO:0019633)
- hqt: involved in, IDA PMID:15107863

stigma development (biological process, GO:0048480)
- SCI1B: involved in, IMP PMID:21388377
- SCI1A: involved in, IMP PMID:21388377

style development (biological process, GO:0048479)
- SCI1B: involved in, IMP PMID:21388377
- SCI1A: involved in, IMP PMID:21388377

sulfide oxidation (biological process, GO:0019418)
- SIR1: involved in, ISS

systemic acquired resistance, salicylic acid mediated signaling pathway (biological process, GO:0009862)
- SABP2 (Salicylic acid-binding protein 2): involved in, IMP PMID:14673096

translational initiation (biological process, GO:0006413)
- eIF4E: involved in, ISS

transport of virus in host, cell to cell (biological process, GO:0046740)
- MBP2C: involved in, IDA PMID:12913144

tyramine biosynthetic process (biological process, GO:1901695)
- ODC1A: acts upstream of or within, IMP PMID:27126795

urea transport (biological process, GO:0015840)
- TIPa: involved in, TAS PMID:11244102

viral replication complex formation and maintenance (biological process, GO:0046786)
- TOM3 (Tobamovirus multiplication protein 3): involved in, IMP PMID:16081069
- TOM1 (Tobamovirus multiplication protein 1): involved in, IDA PMID:12514140; involved in, IMP PMID:16081069

vitamin E biosynthetic process (biological process, GO:0010189)
- CHLP: involved in, IMP PMID:10398704

water transport (biological process, GO:0006833)
- TIPa: involved in, TAS PMID:11244102

xenobiotic metabolic process (biological process, GO:0006805)
- mat1: involved in, IDA PMID:15860007

(+)-2-epi-prezizaene synthase activity (molecular function, GO:0102201)
- EAS3: enables, EXP PMID:20201526; enables, EXP PMID:20175559

(E)-caffeate-CoA ligase activity (molecular function, GO:0106286)
- 4CL2: enables, IDA PMID:8819324; enables, IDA PMID:26412334

2 iron, 2 sulfur cluster binding (molecular function, GO:0051537)
- P49729: enables, RCA PMID:1961737

3-phosphoshikimate 1-carboxyvinyltransferase activity (molecular function, GO:0003866)
- EPSPS-2 (3-phosphoshikimate 1-carboxyvinyltransferase 2): enables, ISS
- EPSPS-1 (3-phosphoshikimate 1-carboxyvinyltransferase 1, chloroplastic): enables, ISS

4-coumarate-CoA ligase activity (molecular function, GO:0016207)
- 4CL2: enables, IDA PMID:8819324; enables, IDA PMID:26412334
- 4CL1 (4-coumarate--CoA ligase 1): enables, ISS

5-epi-aristolochene synthase activity (molecular function, GO:0102698)
- EAS3: enables, IDA PMID:16375847; enables, IDA; enables, EXP PMID:26378620

ATP hydrolysis activity (molecular function, GO:0016887)
- P93374 (Actin-53): enables, ISS
- P93373 (Actin-54): enables, ISS
- P93371 (Actin-93): enables, ISS
- P93376 (Actin-103): enables, ISS
- P93375 (Actin-104): enables, ISS
- P93372 (Actin-66): enables, ISS
- Q05214 (Actin): enables, ISS

DNA binding (molecular function, GO:0003677)
- SIR1: enables, ISS

DNA-binding transcription factor activity (molecular function, GO:0003700)
- TGA10: enables, IDA PMID:12777042

FAD binding (molecular function, GO:0071949)
- NIA2 (Nitrate reductase [NADH] 2): enables, ISS
- NIA1 (Nitrate reductase [NADH] 1): enables, ISS

GTPase activity (molecular function, GO:0003924)
- SAR1 (Small COPII coat GTPase SAR1): enables, ISS

L-aspartate oxidase activity (molecular function, GO:0008734)
- AO-2A (L-aspartate oxidase 2-a, chloroplastic): enables, ISS
- AO-2B (L-aspartate oxidase 2-b, chloroplastic): enables, ISS

MAP kinase activity (molecular function, GO:0004707)
- MEK2: enables, IDA (has input UniProtKB:Q9M6Q9) PMID:25888589

NADP binding (molecular function, GO:0050661)
- A622: enables, IDA PMID:12369619

RNA binding (molecular function, GO:0003723)
- MBP2C: enables, IDA PMID:17965274
- eIF4E: enables, ISS
- RggA: enables, IDA PMID:11905967

acyltransferase activity, transferring groups other than amino-acyl groups (molecular function, GO:0016747)
- hqt: enables, IDA PMID:15107863

arginine decarboxylase activity (molecular function, GO:0008792)
- ADC1A (Arginine decarboxylase 1A, chloroplastic): enables, ISS
- ADC1B (Arginine decarboxylase 1B, chloroplastic): enables, ISS

auxin binding (molecular function, GO:0010011)
- T85 (Auxin-binding protein T85): enables, ISS
- T92 (Auxin-binding protein T92): enables, ISS

carbon-oxygen lyase activity, acting on phosphates (molecular function, GO:0016838)
- ABS: enables, IDA PMID:22672125

cinnamyl-alcohol dehydrogenase activity (molecular function, GO:0045551)
- CAD14 (Probable cinnamyl alcohol dehydrogenase 1): enables, ISS
- CAD19 (Probable cinnamyl alcohol dehydrogenase 2): enables, ISS

colneleate synthase activity (molecular function, GO:0102895)
- DES1 (Divinyl ether synthase CYP74D3): enables, EXP PMID:17085514

coniferyl-alcohol dehydrogenase activity (molecular function, GO:0050268)
- CAD14: enables, ISS
- CAD19: enables, ISS

copal-8-ol diphosphate synthase activity (molecular function, GO:0102161)
- CPS2: enables, EXP PMID:22672125

diamine oxidase activity (molecular function, GO:0052597)
- MPO1: enables, IDA PMID:24287136

electron transfer activity (molecular function, GO:0009055)
- P83526: enables, TAS PMID:9989672

fatty acid alpha-dioxygenase activity (molecular function, GO:0102672)
- PIOX (Alpha-dioxygenase PIOX): enables, EXP PMID:9724698

ferrous iron binding (molecular function, GO:0008198)
- P83526: enables, TAS PMID:9989672

flavonol-3-O-beta-glucoside O-malonyltransferase activity (molecular function, GO:0047165)
- mat1: enables, IDA PMID:15860007

fructokinase activity (molecular function, GO:0008865)
- HXK1 (Hexokinase-1): enables, ISS

geranylgeranyl diphosphate reductase activity (molecular function, GO:0102067)
- CHLP: enables, NAS PMID:10398704

glucokinase activity (molecular function, GO:0004340)
- HXK1: enables, ISS

glucose-6-phosphate dehydrogenase activity (molecular function, GO:0004345)
- Q43793 (Glucose-6-phosphate 1-dehydrogenase, chloroplastic): enables, ISS

glutathione transferase activity (molecular function, GO:0004364)
- PARB (Glutathione S-transferase PARB): enables, ISS
- APIC (Glutathione S-transferase APIC): enables, ISS

glutathione-disulfide reductase (NADPH) activity (molecular function, GO:0004362)
- GOR (Glutathione reductase, chloroplastic): enables, ISS

hexokinase activity (molecular function, GO:0004396)
- HXK1: enables, ISS

hormone activity (molecular function, GO:0005179)
- RALF: enables, IDA PMID:11675511

hydro-lyase activity (molecular function, GO:0016836)
- CPS2: enables, IDA PMID:22672125

identical protein binding (molecular function, GO:0042802)
- TOGT1 (Scopoletin glucosyltransferase): enables, IDA PMID:9824316
- MPO1: enables, IDA PMID:17283012
- Q40460 (Ribulose bisphosphate carboxylase/oxygenase activase 1, chloroplastic): enables, IPI with UniProtKB:Q40460 PMID:22056769

inositol-3-phosphate synthase activity (molecular function, GO:0004512)
- Q9LW96 (Inositol-3-phosphate synthase): enables, ISS

lactoperoxidase activity (molecular function, GO:0140825)
- poxN1 (Peroxidase N1): enables, EXP PMID:10364388

lipase activity (molecular function, GO:0016298)
- SABP2: enables, IDA PMID:14673096

magnesium ion binding (molecular function, GO:0000287)
- EAS3: enables, IDA PMID:9295271

malonyltransferase activity (molecular function, GO:0016420)
- mat1: enables, IDA PMID:15860007

methionine adenosyltransferase activity (molecular function, GO:0004478)
- SAMS2 (S-adenosylmethionine synthase 2): enables, ISS
- SAMS1 (S-adenosylmethionine synthase 1): enables, ISS

methyl salicylate esterase activity (molecular function, GO:0080031)
- SABP2: enables, IDA PMID:15668381; enables, IMP PMID:17916738

microtubule binding (molecular function, GO:0008017)
- MBP2C: enables, IDA PMID:12913144

molybdenum ion binding (molecular function, GO:0030151)
- NIA2: enables, ISS
- NIA1: enables, ISS

ornithine decarboxylase activity (molecular function, GO:0004586)
- ODC1A: enables, ISS
- ODC1B: enables, ISS

oxidoreductase activity, acting on NAD(P)H, oxygen as acceptor (molecular function, GO:0050664)
- TP7: enables, IDA PMID:12369619

phenylalanine ammonia-lyase activity (molecular function, GO:0045548)
- P45733 (Phenylalanine ammonia-lyase): enables, ISS
- TPA1 (Phenylalanine ammonia-lyase): enables, ISS
- PALA (Phenylalanine ammonia-lyase): enables, ISS

phosphoglycerate kinase activity (molecular function, GO:0004618)
- Q42961 (Phosphoglycerate kinase, chloroplastic): enables, ISS
- Q42962 (Phosphoglycerate kinase, cytosolic): enables, ISS

phosphomannomutase activity (molecular function, GO:0004615)
- PMM (Phosphomannomutase): enables, ISS

phosphoprotein binding (molecular function, GO:0051219)
- p70 (p70 protein): enables, IPI with UniProtKB:P06239 PMID:7852312

polysaccharide binding (molecular function, GO:0030247)
- XTH (Probable xyloglucan endotransglucosylase/hydrolase protein): enables, ISS

primary methylamine oxidase activity (molecular function, GO:0008131)
- DAO1: enables, EXP PMID:24287136
- MPO1: enables, IDA PMID:17283012; enables, IDA PMID:17174363; enables, EXP PMID:17283012

protein binding (molecular function, GO:0005515)
- ADC1A: enables, IPI with UniProtKB:P03586
- TGA2.2 (BZIP transcription factor): enables, IPI with UniProtKB:Q52MZ2 PMID:12777042; enables, IPI with UniProtKB:Q9SGP6 PMID:17397508
- NACK1: enables, IPI with UniProtKB:Q40541 PMID:12472693; enables, IPI with UniProtKB:Q40541 (occurs in phragmoplast) PMID:11955449
- TGA10: enables, IPI with UniProtKB:Q9SQK1 PMID:12777042
- CP14 (Cysteine protease CP14): enables, IPI with UniProtKB:T2BRR7 PMID:24058297
- MBP2C: enables, IPI with UniProtKB:P24345 PMID:17965274; enables, IPI with UniProtKB:P03583 PMID:17965274; enables, IPI with UniProtKB:P03583 PMID:12913144
- ACIK1 (non-specific serine/threonine protein kinase): enables, IPI with UniProtKB:Q6JE37 PMID:16831430
- P93397 (Guanine nucleotide-binding protein subunit beta-1): enables, IPI with UniProtKB:Q9FDX9 PMID:11121078; enables, IPI with UniProtKB:Q9FDX9 PMID:11513956
- ycf3: enables, IPI with UniProtKB:E5KCJ8 PMID:20807881
- AGO1 (ARGONAUTE 1): enables, IPI with UniProtKB:Q38931 PMID:22045333; enables, IPI with UniProtKB:Q84XU2 PMID:22045333
- NPK1: enables, IPI with UniProtKB:Q8S950 PMID:12472693; enables, IPI with UniProtKB:Q8S950 (occurs in phragmoplast) PMID:11955449
- RBCS (Ribulose bisphosphate carboxylase small subunit, chloroplastic): enables, IPI with UniProtKB:Q38906 PMID:10998188; enables, IPI with UniProtKB:O81283 PMID:14765117; enables, IPI with UniProtKB:Q38906 PMID:14765117
- N (ADP-ribosyl cyclase/cyclic ADP-ribose hydrolase): enables, IPI with UniProtKB:P03586 PMID:17298188
- CYS (Cystatin domain-containing protein): enables, IPI with UniProtKB:T2BRA8 PMID:24058297
- E5KCJ8: enables, IPI with UniProtKB:P12204 PMID:20807881
- O49908 (Pectinesterase inhibitor domain-containing protein): enables, IPI with UniProtKB:Q43866 PMID:20858733

protein homodimerization activity (molecular function, GO:0042803)
- CPX (Oxygen-dependent coproporphyrinogen-III oxidase, chloroplastic): enables, ISS
- MPO1: enables, IDA PMID:17283012

putrescine N-methyltransferase activity (molecular function, GO:0030750)
- PMT1: enables, IDA PMID:8038607; enables, EXP PMID:9620262

putrescine oxidase activity (molecular function, GO:0050232)
- DAO1: enables, IDA PMID:24287136

quinol-cytochrome-c reductase activity (molecular function, GO:0008121)
- P49729: enables, ISS; enables, IGI with UniProtKB:P08067 PMID:1961737
- P51133 (Cytochrome b-c1 complex subunit Rieske-3, mitochondrial): enables, ISS
- P51134 (Cytochrome b-c1 complex subunit Rieske-4, mitochondrial): enables, ISS
- P51135 (Cytochrome b-c1 complex subunit Rieske-5, mitochondrial): enables, ISS
- P51132 (Cytochrome b-c1 complex subunit Rieske-2, mitochondrial): enables, ISS

quinolinate synthetase A activity (molecular function, GO:0008987)
- QS (Quinolinate synthase, chloroplastic): enables, ISS

receptor ligand activity (molecular function, GO:0048018)
- RALF: enables, IDA PMID:11675511

ribulose-bisphosphate carboxylase activity (molecular function, GO:0016984)
- rbcL (Ribulose bisphosphate carboxylase large chain): enables, EXP PMID:3681999

scopoletin glucosyltransferase activity (molecular function, GO:0050275)
- TOGT1: enables, IDA PMID:9824316

sequence-specific DNA binding (molecular function, GO:0043565)
- TGA10: enables, IDA PMID:12777042

spermidine synthase activity (molecular function, GO:0004766)
- PMT1: NOT enables, IDA PMID:8038607

sulfite reductase (ferredoxin) activity (molecular function, GO:0050311)
- SIR1: enables, ISS

terpene synthase activity (molecular function, GO:0010333)
- ABS: enables, IDA PMID:22672125
- CPS2: enables, IDA PMID:22672125

trans-cinnamate-CoA ligase activity (molecular function, GO:0106290)
- 4CL2: enables, IDA PMID:8819324; enables, IDA PMID:26412334

trans-feruloyl-CoA synthase activity (molecular function, GO:0050563)
- 4CL2: enables, IDA PMID:8819324; enables, IDA PMID:26412334

translation initiation factor activity (molecular function, GO:0003743)
- eIF4E: enables, ISS

zinc ion binding (molecular function, GO:0008270)
- T85: enables, ISS
- T92: enables, ISS

chloroplast (cellular component, GO:0009507)
- P83526: located in, TAS PMID:9989672

chloroplast nucleoid (cellular component, GO:0042644)
- SIR1: located in, ISS

chloroplast stroma (cellular component, GO:0009570)
- SIR1: located in, ISS

chloroplast thylakoid membrane (cellular component, GO:0009535)
- E5KCJ8: located in, IDA PMID:20807881

cytoplasm (cellular component, GO:0005737)
- KIN5C (Kinesin-like protein KIN-5C): located in, EXP PMID:9044048
- NACK2: located in, ISS
- eIF4E: located in, ISS
- PMM: located in, ISS
- A622L: located in, ISS
- eIFiso4E (Eukaryotic translation initiation factor isoform 4E): located in, ISS
- A622: located in, ISS

endoplasmic reticulum membrane (cellular component, GO:0005789)
- SAR1: located in, ISS

extracellular region (cellular component, GO:0005576)
- PHI-1 (Protein PHOSPHATE-INDUCED 1): located in, ISS
- poxN1: located in, ISS

lipid droplet (cellular component, GO:0005811)
- OBL1 (Triacylglycerol lipase OBL1): located in, EXP PMID:29178188

microtubule cytoskeleton (cellular component, GO:0015630)
- MBP2C: located in, IDA PMID:12913144

mitochondrial inner membrane (cellular component, GO:0005743)
- P49729: located in, ISS
- P51133: located in, ISS
- P51134: located in, ISS
- P51135: located in, ISS
- P51132: located in, ISS

mitochondrion (cellular component, GO:0005739)
- P49729: located in, IDA PMID:1961737

nuclear matrix (cellular component, GO:0016363)
- MFP1-1 (MAR-binding filament-like protein 1-1): located in, EXP PMID:12930969; located in, EXP PMID:16331467

nucleus (cellular component, GO:0005634)
- PAA1 (Proteasome subunit alpha type-6): located in, RCA PMID:12137958
- NACK2: located in, ISS
- FHA1: located in, IDA PMID:12149245
- eIF4E: located in, ISS
- SCI1B: located in, IDA PMID:21388377
- MFP1-1: located in, EXP PMID:12930969; located in, EXP PMID:16331467
- PCNA (DNA sliding clamp PCNA): located in, ISS
- SCI1A: located in, IDA PMID:21388377
- eIFiso4E: located in, ISS
- NPK1: located in, IDA PMID:11955449
- Q9LW96: located in, ISS
- RggA: located in, IDA PMID:11905967

peroxisomal matrix (cellular component, GO:0005782)
- CAT-1 (Catalase isozyme 1): located in, ISS

peroxisome (cellular component, GO:0005777)
- DAO1: located in, IDA PMID:24287136
- MPO1: located in, IDA PMID:24287136

phragmoplast (cellular component, GO:0009524)
- NACK1: located in, IDA PMID:11955449
- NPK1: located in, IDA PMID:11955449

plant-type vacuole (cellular component, GO:0000325)
- BBLB: located in, IDA PMID:21343426
- BBLA: located in, IDA PMID:21343426
- BBLC: located in, IDA PMID:21343426

plant-type vacuole membrane (cellular component, GO:0009705)
- TOM3: located in, ISS
- TOM1: located in, IDA PMID:12514140

proteasome core complex, alpha-subunit complex (cellular component, GO:0019773)
- PAA1: part of, ISS; part of, TAS PMID:12137958

proteasome core complex, beta-subunit complex (cellular component, GO:0019774)
- P93395 (Proteasome subunit beta type-6): part of, ISS

vacuole (cellular component, GO:0005773)
- BBLB: located in, EXP PMID:21343426
- BBLA: located in, EXP PMID:21343426
- BBLD: located in, ISS
- LOC107821171 (Berberine bridge enzyme-like D-2): located in, ISS
- BBLC: located in, EXP PMID:21343426
- LOC107789210 (Berberine bridge enzyme-like C-2): located in, ISS
